ZIC5 (Zic family zinc finger 5)
Homo sapiens, ChEA3 tissue library, ovary

Content: genes co-expressed with the factor in samples of this tissue

Co-expressed genes (300):
DPF1, CCDC62, OR51A9P, KRTAP10-9, KRT33A, KRT126P, RP11-277J24.1, MYOM1, CARMIL3, GOLGA6L2, HRCT1, SNRPCP11, TRH, THEMIS3P, RPL36AP53, POU3F4, MTHFR, RPS17P14, RP5-967N21.2, SOD1P1, DUX4L31, ZSCAN23, NRADDP, TUB, AC002127.2,
NVL, GRIA4, NANOGNB, KRT84, SLC22A13, AC008074.5, RPL5P33, KANK3, SCN8A, OR7E55P, DEFA4, CTC-441N14.4, MSTO1, AC006386.1, AC012005.1, KCNC3, SLC36A2, ARHGAP33, RUNDC3A, SNCAIP, C3orf80, AC026150.6, PYDC1, SLC35G6, UNC13A,
KIRREL2, FCF1P5, AGBL1, FAM32BP, TTC34, IGKV1D-42, MTCL3, POLK, LY6G6E, HPS3, RP11-384B12.3, PAOX, RNF11P2, GLE1, SSX2B, CCDC107, SACK1D, TPST2P1, HMGA1P1, RP11-1167A19.6, TEX38, SRRM5, NKPD1, RP11-443F16.1, KB-1125A3.10,
DSP, SMIM2, RP11-107P7.6, RP11-323K10.1, CTC-490E21.13, DHRS7C, OPRPN, MBL3P, EI24P3, SAP18P3, CCKAR, GALP, OR7E26P, H3P38, SSR1P2, RPSAP68, RP11-758H6.1, MLECP1, OR4A43P, RP11-400G3.3, RP11-391J13.1, RP11-504E21.1, RP11-485B17.10, HMGB1P17, IGHV3-75,
SUMO2P13, THAP12P4, RP6-127F18.2, OR4A7P, ACTG1P23, RP11-560B16.5, RP11-487I5.4, CTD-2593A12.3, AL590763.5, ADAM20P3, MAPRE1P1, MTHFD2P7, AC005307.3, RP11-210K20.6, NECAP1P2, HNRNPKP1, AP001425.14, OR4D5, ASS1P5, HNRNPLP1, RP11-216N21.1, AC005040.3, TCEAL5, OR56A7P, BRD9P1,
RP11-430G17.1, MTATP6P4, JPH3, OR7E35P, MYO16, RP11-25J3.2, IGHV1OR16-2, RP11-794C22.2, RP11-187E13.3, CTD-2299E8.1, RP11-420O16.2, KRT8P26, CTD-2315A10.2, RP11-383G6.4, PPP1R13L, DDX11L8, MAGEE2, RP11-777B9.1, CNPY1, AC241377.1, HMGB3P11, API5P1, RP11-440D17.2, SPACA5, MIPEPP1,
RP11-546B8.3, HTR5BP, RP11-608O8.2, SIGLECL1, INCA1, RP11-629F19.1, MARK4, MAGEB10, PEBP4, OR3A3, CHRM1, RP11-497J7.4, GSTT2B, RP3-486D24.1, MAP3K9, RPL3P5, SLC35E1, RP11-345F18.1, HNRNPA1P28, FOXN1, RGSL1, CFAP65, RPS4XP14, SNX18P7, RP11-737O24.3,
XRCC6P2, RP11-465I4.3, RP11-155N3.4, RP13-347D8.1, OR7A3P, MDGA2, ARHGAP23P1, TCERG1L, SEPTIN12, KRT18P55, RP11-345E19.2, RP11-318K12.1, HMGB3P22, RP11-314N2.2, UCKL1, NBPF22P, CCDC77, ZNF334, IQUB, CLEC18C, ROPN1B, RP11-1003J3.1, RP1-13D10.2, NIPSNAP3B, PKD1L3,
PLAC8L1, MMS22L, CDH9, RCBTB2P1, ACTG1P4, AC007237.2, RP11-2I17.1, CHRM5, OR2W3, PRKD3, TEX26, FAAP24, ZRANB3, SALL1P1, MXRA5, PRAMEF1, TRAV10, MISFA, RANBP3, RELCH, RP11-306I1.1, GRAP2, PLA2G1B, NHLH1, PGBD4P2,
SUCLA2P2, RP11-644F5.10, SLC10A2, SLC44A3, RPL12P6, RP11-624D20.1, KRT16P1, FAM149B1P1, INTS6L, PRAMEF18, PRR5, CSAG2, SPTBN4, RP3-391O22.3, WDR93, RP11-257K9.8, NDUFB10P2, MTCO3P16, RP11-123C21.2, SIGLEC9, GAPDHP24, HIPK4, KCNS2, CTB-1I21.2, GOLGA6L22,
UPP2, CLEC1B, SSTR3, CCDC33, PSD, RLN3, RP11-346I3.2, PPP1R17, AKIP1, OR7E59P, ST13P11, RPSAP57, FNBP1P1, HGH1, PCDHB7, MEGF11, OR3B1P, PADI4, RP11-65N13.6, POTED, RP11-631M21.7, UGT3A1, RP11-309L24.4, RBPJL, MKRN3,
KCNH7, ALG1L9P, RPSAP41, RP11-381O7.3, MOXD2P, TTLL2, MKI67, ST6GALNAC3, RP3-406C18.2, GCSAM, RP11-224O19.4, HNRNPA1P40, FAM236A, RP11-263K19.8, RPA4, GREM2, CACNA1I, TASOR, RPL3L, RPL36AP48, FAM231B, RSPO3, PRDM14, UGT1A11P, PRPH2
